Gene set: Depressive Symptoms
Species: Homo sapiens
Database: Enrichr library DisGeNET
Set type: genes associated with a disease
Resource: https://www.disgenet.org

Genes (146):
MGAT5, CNR1, KCNS1, ECT, TPH1, DRD4, IL1B, GATA1, IL6, NR3C1, AKT1, RAPGEF6, FASN, PLA2G1B, BRCA1, WASF1, BDNF, CRP, RORA, LIPG, IFNA13, MTR, NCAM1, ADAMTS2, IFNA1,
COPD, TNF, SOS1, TGFB1, NR3C2, KDR, CYP3A4, APELA, TFAP2B, HSD11B2, NRG1, NKPD1, IL10, OXTR, HTT, MAOA, MMP9, IFNAR1, KMO, NCKAP5, TPH2, LGI1, PER2, POLDIP2, GRIK4,
ESR1, TIMP1, HTR1A, TXNRD2, AVP, CYP19A1, AP2B1, MTHFR, FTO, P2RX7, PON1, CYP2D6, LINC02210-CRHR1, TAL1, PER1, ABCB1, DAO, KSR2, AHI1, CNTF, ARTN, CYP2C19, HTR2A, NOS3, LEP,
KCNK2, PER3, IDO1, DRD2, MAPK14, VDR, NGF, ADRB2, ACE, AGRP, OPRK1, ABCC9, PDYN, KCNE1, CRY1, SLC5A7, GRAP2, LRRK2, FKBP5, FOLH1, PSEN1, AHSA1, CECR, NRN1, INS,
AIMP2, SYNJ2, SLC6A3, PROM1, KRT7, LOC105377703, CRHR1, NOS1, APOE, SERPINE1, SYNDIG1, CACNA1C, LMO3, SCLY, PAEP, GRIA1, SLC6A4, CYP1A1, GNB3, CYP1B1, MAPK1, IL2, AR, COMT, DEPDC7,
TAT, RASGRF1, CRHBP, RNF19A, IDS, CHRNA5, SULT1A1, ATF7IP, CRK, SIGMAR1, R3HDML, CRH, EGFR, HTR2C, OPRM1, SLC18A2, BRCA2, HTR1D, CD34, FMR1, CLOCK
